# inviable (part 1 of 3)

Organism: Nakaseomyces glabratus CBS 138
Source: Candida Genome Database phenotype annotations
Aspect: observable

The inability to grow under standard growth conditions. For S. cerevisiae, this means that visible colonies are not formed from single cells on complete glucose medium (YPD) plates at 30 deg C under normal atmospheric conditions.

Genes whose perturbation gives this phenotype (1328):
- AAN1: null, haploid, systematic mutation set PMID:32819971
- ABD1: null, haploid, systematic mutation set PMID:32819971
- ABF1: null, haploid, systematic mutation set PMID:32819971; repressible, haploid, classical genetics, repressing conditions (+met/cys) PMID:34946988
- ACS2: null, haploid, systematic mutation set PMID:32819971
- ACT1: null, haploid, systematic mutation set PMID:32819971
- ADA1: null, haploid, systematic mutation set PMID:32819971
- ADE12: null, haploid, systematic mutation set PMID:32819971
- ADE13: null, haploid, systematic mutation set PMID:32819971
- ADK1: null, haploid, systematic mutation set PMID:32819971
- AED1: null, haploid, systematic mutation set PMID:32819971
- AFG2: null, haploid, systematic mutation set PMID:32819971
- AFT1: null, haploid, systematic mutation set PMID:32819971
- AGM1: null, haploid, systematic mutation set PMID:32819971
- ALA1: null, haploid, systematic mutation set PMID:32819971
- ALG1: null, haploid, systematic mutation set PMID:32819971
- ALG11: null, haploid, systematic mutation set PMID:32819971
- ALG13: null, haploid, systematic mutation set PMID:32819971
- ALG14: null, haploid, systematic mutation set PMID:32819971
- ALG2: null, haploid, systematic mutation set PMID:32819971
- ALG7: null, haploid, systematic mutation set PMID:32819971
- ALR1: null, haploid, systematic mutation set PMID:32819971
- AME1 (Ame1p): null, haploid, systematic mutation set PMID:32819971
- ANB1: null, haploid, systematic mutation set PMID:32819971
- AOS1 (E1 ubiquitin-activating protein AOS1): null, haploid, systematic mutation set PMID:32819971
- APC1: null, haploid, systematic mutation set PMID:32819971
- APC11 (anaphase promoting complex subunit 11): null, haploid, systematic mutation set PMID:32819971
- APC2: null, haploid, systematic mutation set PMID:32819971
- APC4 (anaphase promoting complex subunit 4): null, haploid, systematic mutation set PMID:32819971
- APC5: null, haploid, systematic mutation set PMID:32819971
- APN1: null, haploid, systematic mutation set PMID:32819971
- ARC1: null, haploid, systematic mutation set PMID:32819971
- ARC15: null, haploid, systematic mutation set PMID:32819971
- ARC18: null, haploid, systematic mutation set PMID:32819971
- ARC19: null, haploid, systematic mutation set PMID:32819971
- ARC35: null, haploid, systematic mutation set PMID:32819971
- ARC40: null, haploid, systematic mutation set PMID:32819971
- ARG8: null, haploid, systematic mutation set PMID:32819971
- ARH1: null, haploid, systematic mutation set PMID:32819971
- ARO1: null, haploid, systematic mutation set PMID:32819971
- ARO2: null, haploid, systematic mutation set PMID:32819971
- ARO7: null, haploid, systematic mutation set PMID:32819971
- ARP2: null, haploid, systematic mutation set PMID:32819971
- ARP3: null, haploid, systematic mutation set PMID:32819971
- ARP4: null, haploid, systematic mutation set PMID:32819971
- ARP5: null, haploid, systematic mutation set PMID:32819971
- ARP7: null, haploid, systematic mutation set PMID:32819971
- ARP9: null, haploid, systematic mutation set PMID:32819971
- ARV1: null, haploid, systematic mutation set PMID:32819971
- ASA1: null, haploid, systematic mutation set PMID:32819971
- ASE1: null, haploid, systematic mutation set PMID:32819971
- ATG23: null, haploid, systematic mutation set PMID:32819971
- ATP3: null, haploid, systematic mutation set PMID:32819971
- AWP12 (beta strand repeat-containing protein): null, haploid, systematic mutation set PMID:32819971
- AWP13: null, haploid, systematic mutation set PMID:32819971
- AWP2: null, haploid, systematic mutation set PMID:32819971
- AWP3: null, haploid, systematic mutation set PMID:32819971
- AWP4: null, haploid, systematic mutation set PMID:32819971
- BAT1: null, haploid, systematic mutation set PMID:32819971
- BBP1: null, haploid, systematic mutation set PMID:32819971
- BCP1: null, haploid, systematic mutation set PMID:32819971
- BDF1: null, haploid, systematic mutation set PMID:32819971; repressible, haploid, classical genetics PMID:39821709
- BDP1: null, haploid, systematic mutation set PMID:32819971
- BEM1: null, haploid, systematic mutation set PMID:32819971
- BET1: null, haploid, systematic mutation set PMID:32819971
- BET2: null, haploid, systematic mutation set PMID:32819971
- BET3: null, haploid, systematic mutation set PMID:32819971
- BET4: null, haploid, systematic mutation set PMID:32819971
- BET5: null, haploid, systematic mutation set PMID:32819971
- BFR2: null, haploid, systematic mutation set PMID:32819971
- BIM1: null, haploid, systematic mutation set PMID:32819971
- BMS1: null, haploid, systematic mutation set PMID:32819971
- BOS1: null, haploid, systematic mutation set PMID:32819971
- BPL1: null, haploid, systematic mutation set PMID:32819971
- BRF1: null, haploid, systematic mutation set PMID:32819971
- BRL1: null, haploid, systematic mutation set PMID:32819971
- BRN1: null, haploid, systematic mutation set PMID:32819971
- BRR2: null, haploid, systematic mutation set PMID:32819971
- BRR6: null, haploid, systematic mutation set PMID:32819971
- BSD2: null, haploid, systematic mutation set PMID:32819971
- BTS1: null, haploid, systematic mutation set PMID:32819971
- BUB1: null, haploid, systematic mutation set PMID:32819971
- BUB2: null, haploid, systematic mutation set PMID:32819971
- BUB3: null, haploid, systematic mutation set PMID:32819971
- BUD21: null, haploid, systematic mutation set PMID:32819971
- BUD22: null, haploid, systematic mutation set PMID:32819971
- BUD23: null, haploid, systematic mutation set PMID:32819971
- BUD32: null, haploid, systematic mutation set PMID:32819971
- BUR2: null, haploid, systematic mutation set PMID:32819971
- CAB1: null, haploid, systematic mutation set PMID:32819971
- CAB2: null, haploid, systematic mutation set PMID:32819971
- CAB3: null, haploid, systematic mutation set PMID:32819971
- CAB4: null, haploid, systematic mutation set PMID:32819971
- CAB5: null, haploid, systematic mutation set PMID:32819971
- CAGL0A00105g: null, haploid, systematic mutation set PMID:32819971
- CAGL0A00116g: null, haploid, systematic mutation set PMID:32819971
- CAGL0A00132g: null, haploid, systematic mutation set PMID:32819971
- CAGL0A00154g: null, haploid, systematic mutation set PMID:32819971
- CAGL0B00105g: null, haploid, systematic mutation set PMID:32819971
- CAGL0B05126g: null, haploid, systematic mutation set PMID:32819971
- CAGL0B05137g: null, haploid, systematic mutation set PMID:32819971
- CAGL0B05148g: null, haploid, systematic mutation set PMID:32819971
- CAGL0C01056g: null, haploid, systematic mutation set PMID:32819971
- CAGL0C01078g: null, haploid, systematic mutation set PMID:32819971
- CAGL0C05621g: null, haploid, systematic mutation set PMID:32819971
- CAGL0D00105g: null, haploid, systematic mutation set PMID:32819971
- CAGL0D00116g: null, haploid, systematic mutation set PMID:32819971
- CAGL0E00105g: null, haploid, systematic mutation set PMID:32819971
- CAGL0E00116g: null, haploid, systematic mutation set PMID:32819971
- CAGL0E00132g: null, haploid, systematic mutation set PMID:32819971
- CAGL0F00105g: null, haploid, systematic mutation set PMID:32819971
- CAGL0F00116g: null, haploid, systematic mutation set PMID:32819971
- CAGL0F09273g: null, haploid, systematic mutation set PMID:32819971
- CAGL0G00105g: null, haploid, systematic mutation set PMID:32819971
- CAGL0G00121g: null, haploid, systematic mutation set PMID:32819971
- CAGL0G10197g: null, haploid, systematic mutation set PMID:32819971
- CAGL0H00110g: null, haploid, systematic mutation set PMID:32819971
- CAGL0H00121g: null, haploid, systematic mutation set PMID:32819971
- CAGL0H00143g: null, haploid, systematic mutation set PMID:32819971
- CAGL0I00105g: null, haploid, systematic mutation set PMID:32819971
- CAGL0I00116g: null, haploid, systematic mutation set PMID:32819971
- CAGL0I00121g: null, haploid, systematic mutation set PMID:32819971
- CAGL0I00143g: null, haploid, systematic mutation set PMID:32819971
- CAGL0I11011g: null, haploid, systematic mutation set PMID:32819971
- CAGL0J00105g: null, haploid, systematic mutation set PMID:32819971
- CAGL0J00116g: null, haploid, systematic mutation set PMID:32819971
- CAGL0J11946g: null, haploid, systematic mutation set PMID:32819971
- CAGL0J11979g: null, haploid, systematic mutation set PMID:32819971
- CAGL0J12012g: null, haploid, systematic mutation set PMID:32819971
- CAK1: null, haploid, systematic mutation set PMID:32819971
- CBF1: null, haploid, classical genetics PMID:11438645; null, haploid, systematic mutation set PMID:32819971
- CBF3D: null, haploid, systematic mutation set PMID:32819971
- CBF5: null, haploid, systematic mutation set PMID:32819971
- CBK1: null, haploid, systematic mutation set PMID:32819971
- CCA1: null, haploid, systematic mutation set PMID:32819971; null, haploid, classical genetics, plasmid shuffle experiments PMID:12478587
- CCL1 (TFIIH complex kinase subunit CCL1): null, haploid, systematic mutation set PMID:32819971
- CCR4: null, haploid, systematic mutation set PMID:32819971
- CCT2: null, haploid, systematic mutation set PMID:32819971
- CCT3: null, haploid, systematic mutation set PMID:32819971
- CCT4: null, haploid, systematic mutation set PMID:32819971
- CCT5: null, haploid, systematic mutation set PMID:32819971
- CCT6: null, haploid, systematic mutation set PMID:32819971
- CCT7: null, haploid, systematic mutation set PMID:32819971
- CCT8: null, haploid, systematic mutation set PMID:32819971
- CDC1: null, haploid, systematic mutation set PMID:32819971
- CDC11: null, haploid, systematic mutation set PMID:32819971
- CDC123: null, haploid, systematic mutation set PMID:32819971
- CDC14: null, haploid, systematic mutation set PMID:32819971
- CDC15: null, haploid, systematic mutation set PMID:32819971
- CDC16: null, haploid, systematic mutation set PMID:32819971
- CDC20: null, haploid, systematic mutation set PMID:32819971
- CDC21: null, haploid, systematic mutation set PMID:32819971
- CDC23: null, haploid, systematic mutation set PMID:32819971
- CDC24: null, haploid, systematic mutation set PMID:32819971
- CDC27: null, haploid, systematic mutation set PMID:32819971
- CDC28: null, haploid, systematic mutation set PMID:32819971
- CDC3: null, haploid, systematic mutation set PMID:32819971
- CDC31 (centrin): null, haploid, systematic mutation set PMID:32819971
- CDC34: null, haploid, systematic mutation set PMID:32819971
- CDC37: null, haploid, systematic mutation set PMID:32819971
- CDC39: null, haploid, systematic mutation set PMID:32819971
- CDC40: null, haploid, systematic mutation set PMID:32819971
- CDC42: null, haploid, systematic mutation set PMID:32819971
- CDC43: null, haploid, systematic mutation set PMID:32819971
- CDC45: null, haploid, systematic mutation set PMID:32819971
- CDC46: null, haploid, systematic mutation set PMID:32819971
- CDC47: null, haploid, systematic mutation set PMID:32819971
- CDC48: null, haploid, systematic mutation set PMID:32819971
- CDC5: null, haploid, systematic mutation set PMID:32819971
- CDC53: null, haploid, systematic mutation set PMID:32819971
- CDC54: null, haploid, systematic mutation set PMID:32819971
- CDC55: null, haploid, systematic mutation set PMID:32819971
- CDC6 (AAA family ATPase CDC6): null, haploid, systematic mutation set PMID:32819971
- CDC60: null, haploid, systematic mutation set PMID:32819971
- CDC68: null, haploid, systematic mutation set PMID:32819971
- CDC7: null, haploid, systematic mutation set PMID:32819971
- CDC8: null, haploid, systematic mutation set PMID:32819971
- CDC9: null, haploid, systematic mutation set PMID:32819971
- CDS1: null, haploid, systematic mutation set PMID:32819971
- CEF1: null, haploid, systematic mutation set PMID:32819971
- CEG1: null, haploid, systematic mutation set PMID:32819971
- CEP3: null, haploid, classical genetics PMID:24657903; null, haploid, systematic mutation set PMID:32819971
- CET1: null, haploid, systematic mutation set PMID:32819971
- CFT1: null, haploid, systematic mutation set PMID:32819971
- CFT2: null, haploid, systematic mutation set PMID:32819971
- CGI121: null, haploid, systematic mutation set PMID:32819971
- CGR1: null, haploid, systematic mutation set PMID:32819971
- CHC1: null, haploid, systematic mutation set PMID:32819971
- CHL1: null, haploid, systematic mutation set PMID:32819971
- CHO1: null, haploid, systematic mutation set PMID:32819971
- CHP1: null, haploid, systematic mutation set PMID:32819971
- CHS2: null, haploid, systematic mutation set PMID:32819971
- CIA1: null, haploid, systematic mutation set PMID:32819971
- CIC1: null, haploid, systematic mutation set PMID:32819971
- CIN1: null, haploid, systematic mutation set PMID:32819971
- CKS1 (cyclin-dependent protein kinase regulatory subunit CKS1): null, haploid, systematic mutation set PMID:32819971
- CLA4: null, haploid, systematic mutation set PMID:32819971
- CLB2: null, haploid, systematic mutation set PMID:32819971
- CLC1: null, haploid, systematic mutation set PMID:32819971
- CLF1: null, haploid, systematic mutation set PMID:32819971
- CLP1: null, haploid, systematic mutation set PMID:32819971
- CMD1: null, haploid, systematic mutation set PMID:32819971
- CNM67: null, haploid, systematic mutation set PMID:32819971
- CNS1: null, haploid, systematic mutation set PMID:32819971
- COA3: null, haploid, systematic mutation set PMID:32819971
- COF1: null, haploid, systematic mutation set PMID:32819971
- COG2: null, haploid, systematic mutation set PMID:32819971
- COG4: null, haploid, systematic mutation set PMID:32819971
- COG8: null, haploid, systematic mutation set PMID:32819971
- COP1: null, haploid, systematic mutation set PMID:32819971
- COX26: null, haploid, systematic mutation set PMID:32819971
- CRS1: null, haploid, systematic mutation set PMID:32819971
- CSE1: null, haploid, systematic mutation set PMID:32819971
- CSE4: null, haploid, systematic mutation set PMID:32819971
- CSI2: null, haploid, systematic mutation set PMID:32819971
- CSL4: null, haploid, systematic mutation set PMID:32819971
- CTF13: null, haploid, systematic mutation set PMID:32819971
- CTF19: null, haploid, systematic mutation set PMID:32819971
- CTF4: null, haploid, systematic mutation set PMID:32819971
- CTF5: null, haploid, systematic mutation set PMID:32819971
- CTK3: null, haploid, systematic mutation set PMID:32819971
- CTR86: null, haploid, systematic mutation set PMID:32819971
- CUP5: null, haploid, systematic mutation set PMID:32819971
- CWC24: null, haploid, systematic mutation set PMID:32819971
- CYR1: null, haploid, systematic mutation set PMID:32819971
- DAD1: null, haploid, systematic mutation set PMID:32819971
- DAD2: null, haploid, systematic mutation set PMID:32819971
- DAD4: null, haploid, systematic mutation set PMID:32819971
- DAM1: null, haploid, systematic mutation set PMID:32819971
- DBF4: null, haploid, systematic mutation set PMID:32819971
- DBP10: null, haploid, systematic mutation set PMID:32819971
- DBP2 (DEAD-box ATP-dependent RNA helicase DBP2): null, haploid, systematic mutation set PMID:32819971
- DBP5: null, haploid, systematic mutation set PMID:32819971
- DBP6: null, haploid, systematic mutation set PMID:32819971
- DBP7: null, haploid, systematic mutation set PMID:32819971
- DBP8: null, haploid, systematic mutation set PMID:32819971
- DBP9: null, haploid, systematic mutation set PMID:32819971
- DCN1: null, haploid, systematic mutation set PMID:32819971
- DCP1: null, haploid, systematic mutation set PMID:32819971
- DCR1: null, haploid, systematic mutation set PMID:32819971
- DED1: null, haploid, systematic mutation set PMID:32819971
- DED81: null, haploid, systematic mutation set PMID:32819971
- DEF1 (DNA damage-responsive RNA polymerase-degradation factor DEF1): null, haploid, systematic mutation set PMID:32819971
- DFR1: null, haploid, systematic mutation set PMID:32819971
- DHR2: null, haploid, systematic mutation set PMID:32819971
- DIA2: null, haploid, systematic mutation set PMID:32819971
- DIB1: null, haploid, systematic mutation set PMID:32819971
- DIM1: null, haploid, systematic mutation set PMID:32819971
- DIP2: null, haploid, systematic mutation set PMID:32819971
- DIS3: null, haploid, systematic mutation set PMID:32819971
- DLS1 (Dls1p): null, haploid, systematic mutation set PMID:32819971
- DML1: null, haploid, systematic mutation set PMID:32819971
- DNA2: null, haploid, systematic mutation set PMID:32819971
- DOC1: null, haploid, systematic mutation set PMID:32819971
- DOP1: null, haploid, systematic mutation set PMID:32819971
- DPB11: null, haploid, systematic mutation set PMID:32819971
- DPB2: null, haploid, systematic mutation set PMID:32819971
- DPB4: null, haploid, systematic mutation set PMID:32819971
- DPM1: null, haploid, systematic mutation set PMID:32819971
- DPS1: null, haploid, systematic mutation set PMID:32819971
- DRE2 (electron carrier DRE2): null, haploid, systematic mutation set PMID:32819971
- DRS1: null, haploid, systematic mutation set PMID:32819971
- DSL1: null, haploid, systematic mutation set PMID:32819971
- DSN1: null, haploid, systematic mutation set PMID:32819971
- DUO1 (Duo1p): null, haploid, systematic mutation set PMID:32819971
- DUT1: null, haploid, systematic mutation set PMID:32819971
- DYS1: null, haploid, systematic mutation set PMID:32819971
- EAF5: null, haploid, systematic mutation set PMID:32819971
- EBP2: null, haploid, systematic mutation set PMID:32819971
- ECM1: null, haploid, systematic mutation set PMID:32819971
- ECM16: null, haploid, systematic mutation set PMID:32819971
- ECM9: null, haploid, systematic mutation set PMID:32819971
- ECO1 (Eco1p): null, haploid, systematic mutation set PMID:32819971
- EFB1: null, haploid, systematic mutation set PMID:32819971
- EFR3: null, haploid, systematic mutation set PMID:32819971
- EFT2: null, haploid, systematic mutation set PMID:32819971
- EMG1: null, haploid, systematic mutation set PMID:32819971
- EMW1: null, haploid, systematic mutation set PMID:32819971
- END3: null, haploid, systematic mutation set PMID:32819971
- ENO1: null, haploid, systematic mutation set PMID:32819971
- ENP1: null, haploid, systematic mutation set PMID:32819971
- ENT2: null, haploid, systematic mutation set PMID:32819971
- EOS1: null, haploid, systematic mutation set PMID:32819971
- EPA11: null, haploid, systematic mutation set PMID:32819971
- EPA2: null, haploid, systematic mutation set PMID:32819971
- EPA22: null, haploid, systematic mutation set PMID:32819971
- EPA3: null, haploid, systematic mutation set PMID:32819971
- EPA6: null, haploid, systematic mutation set PMID:32819971
- EPA7: null, haploid, systematic mutation set PMID:32819971
- EPL1: null, haploid, systematic mutation set PMID:32819971
- ERB1: null, haploid, systematic mutation set PMID:32819971
- ERD2: null, haploid, systematic mutation set PMID:32819971
- ERF1: null, haploid, systematic mutation set PMID:32819971
- ERG1: null, haploid, systematic mutation set PMID:32819971
- ERG10: null, haploid, systematic mutation set PMID:32819971
- ERG11: null, haploid, systematic mutation set PMID:32819971
- ERG12: null, haploid, systematic mutation set PMID:32819971
- ERG13: null, haploid, systematic mutation set PMID:32819971
- ERG20: null, haploid, systematic mutation set PMID:32819971
- ERG24: null, haploid, systematic mutation set PMID:32819971
- ERG25: repressible, haploid, classical genetics, repressing PMID:35399500; null, haploid, systematic mutation set PMID:32819971
- ERG26: null, haploid, systematic mutation set PMID:32819971; repressible, haploid, classical genetics, repressing PMID:35399500
- ERG27: null, haploid, systematic mutation set PMID:32819971
- ERG29: null, haploid, systematic mutation set PMID:32819971
- ERG6 (sterol 24-C-methyltransferase): null, haploid, systematic mutation set PMID:32819971
- ERG7: null, haploid, systematic mutation set PMID:32819971
- ERG8: null, haploid, systematic mutation set PMID:32819971
- ERG9: null, haploid, systematic mutation set PMID:32819971
- ERI1 (Eri1p): null, haploid, systematic mutation set PMID:32819971
- ERO1: null, haploid, systematic mutation set PMID:32819971
- ERV14: null, haploid, systematic mutation set PMID:32819971
- ESA1: null, haploid, systematic mutation set PMID:32819971
- ESF1: null, haploid, systematic mutation set PMID:32819971
- ESF2: null, haploid, systematic mutation set PMID:32819971
- ESP1: null, haploid, systematic mutation set PMID:32819971
- EXM2: null, haploid, systematic mutation set PMID:32819971
- EXO70: null, haploid, systematic mutation set PMID:32819971
- FAB1: null, haploid, systematic mutation set PMID:32819971
- FAF1: null, haploid, systematic mutation set PMID:32819971
- FAL1: null, haploid, systematic mutation set PMID:32819971
- FAP7: null, haploid, systematic mutation set PMID:32819971
- FAS1: null, haploid, systematic mutation set PMID:32819971
- FAS2: null, haploid, systematic mutation set PMID:32819971
- FBA1 (fructose-bisphosphate aldolase FBA1): null, haploid, systematic mutation set PMID:32819971
- FCF1: null, haploid, systematic mutation set PMID:32819971
- FCF2: null, haploid, systematic mutation set PMID:32819971
- FCP1: null, haploid, systematic mutation set PMID:32819971
- FHL1: null, haploid, systematic mutation set PMID:32819971
- FIP1: null, haploid, systematic mutation set PMID:32819971
- FMN1: null, haploid, systematic mutation set PMID:32819971
- FMNAT: null, haploid, systematic mutation set PMID:32819971
- FOL1: null, haploid, systematic mutation set PMID:32819971
- FOL2 (GTP cyclohydrolase I): null, haploid, systematic mutation set PMID:32819971
- FOL3: null, haploid, systematic mutation set PMID:32819971
- FRQ1: null, haploid, systematic mutation set PMID:32819971
- FRS1: null, haploid, systematic mutation set PMID:32819971
- FRS2: null, haploid, systematic mutation set PMID:32819971
- FTR1: null, haploid, systematic mutation set PMID:32819971
- FUN12: null, haploid, systematic mutation set PMID:32819971
- FUR1: null, haploid, systematic mutation set PMID:32819971
- FYV7: null, haploid, systematic mutation set PMID:32819971
- GAA1: null, haploid, systematic mutation set PMID:32819971
- GAB1: null, haploid, systematic mutation set PMID:32819971
- GAR1: null, haploid, systematic mutation set PMID:32819971
- GCD1: null, haploid, systematic mutation set PMID:32819971
- GCD10: null, haploid, systematic mutation set PMID:32819971
- GCD11: null, haploid, systematic mutation set PMID:32819971
- GCD14: null, haploid, systematic mutation set PMID:32819971
- GCD2: null, haploid, systematic mutation set PMID:32819971
- GCD6: null, haploid, systematic mutation set PMID:32819971
- GCD7: null, haploid, systematic mutation set PMID:32819971
- GDI1: null, haploid, systematic mutation set PMID:32819971
- GEP4: null, haploid, systematic mutation set PMID:32819971
- GFA1: null, haploid, systematic mutation set PMID:32819971
- GLC7: null, haploid, systematic mutation set PMID:32819971
- GLE1: null, haploid, systematic mutation set PMID:32819971
- GLE2: null, haploid, systematic mutation set PMID:32819971
- GLM4: null, haploid, systematic mutation set PMID:32819971
- GLM5: null, haploid, systematic mutation set PMID:32819971
- GLN1: null, haploid, systematic mutation set PMID:32819971
- GLN4 (glutamine--tRNA ligase): null, haploid, systematic mutation set PMID:32819971
- GLY1: null, haploid, systematic mutation set PMID:32819971
- GNA1: null, haploid, systematic mutation set PMID:32819971
- GND1: null, haploid, systematic mutation set PMID:32819971
- GOS1: null, haploid, systematic mutation set PMID:32819971
- GPI1: null, haploid, systematic mutation set PMID:32819971
- GPI10: null, haploid, systematic mutation set PMID:32819971
- GPI12: null, haploid, systematic mutation set PMID:32819971
- GPI13: null, haploid, systematic mutation set PMID:32819971
- GPI16: null, haploid, systematic mutation set PMID:32819971
- GPI17: null, haploid, systematic mutation set PMID:32819971
- GPI18: null, haploid, systematic mutation set PMID:32819971
- GPI19: null, haploid, systematic mutation set PMID:32819971
- GPI2: null, haploid, systematic mutation set PMID:32819971
- GPI8: null, haploid, systematic mutation set PMID:32819971
- GPM1: null, haploid, systematic mutation set PMID:32819971
- GPN3: null, haploid, systematic mutation set PMID:32819971
- GRC3: null, haploid, systematic mutation set PMID:32819971
- GRS1 (glycine--tRNA ligase): null, haploid, systematic mutation set PMID:32819971
- GSH1: null, haploid, classical genetics PMID:20966090
- GSP1: null, haploid, systematic mutation set PMID:32819971
- GUA1: null, haploid, systematic mutation set PMID:32819971
- GUK1: null, haploid, systematic mutation set PMID:32819971
- GUS1: null, haploid, systematic mutation set PMID:32819971
- GVI51_A01177: null, haploid, systematic mutation set PMID:32819971
- GVI51_A01837: null, haploid, systematic mutation set PMID:32819971
- GVI51_A01947: null, haploid, systematic mutation set PMID:32819971
- GVI51_A02013: null, haploid, systematic mutation set PMID:32819971
- GVI51_A02035: null, haploid, systematic mutation set PMID:32819971
- GVI51_B00055 (uncharacterized protein): null, haploid, systematic mutation set PMID:32819971
- GVI51_C00055: null, haploid, systematic mutation set PMID:32819971
- GVI51_C00077: null, haploid, systematic mutation set PMID:32819971
- GVI51_C03729: null, haploid, systematic mutation set PMID:32819971
- GVI51_C03751: null, haploid, systematic mutation set PMID:32819971
- GVI51_C03773: null, haploid, systematic mutation set PMID:32819971
- GVI51_D00759: null, haploid, systematic mutation set PMID:32819971
- GVI51_D00957: null, haploid, systematic mutation set PMID:32819971
- GVI51_D02585: null, haploid, systematic mutation set PMID:32819971
- GVI51_D02607: null, haploid, systematic mutation set PMID:32819971
- GVI51_D02695: null, haploid, systematic mutation set PMID:32819971
- GVI51_D04389 (FluC/FEX family fluoride channel): null, haploid, systematic mutation set PMID:32819971
- GVI51_E00033: null, haploid, systematic mutation set PMID:32819971
- GVI51_E00143: null, haploid, systematic mutation set PMID:32819971
- GVI51_E04917: null, haploid, systematic mutation set PMID:32819971
- GVI51_E04961: null, haploid, systematic mutation set PMID:32819971
- GVI51_F06589: null, haploid, systematic mutation set PMID:32819971
- GVI51_F06941: null, haploid, systematic mutation set PMID:32819971
- GVI51_G03223: null, haploid, systematic mutation set PMID:32819971
- GVI51_G04785: null, haploid, systematic mutation set PMID:32819971
- GVI51_G06611: null, haploid, systematic mutation set PMID:32819971
- GVI51_G08899: null, haploid, systematic mutation set PMID:32819971
- GVI51_G08921: null, haploid, systematic mutation set PMID:32819971
- GVI51_I00077: null, haploid, systematic mutation set PMID:32819971
- GVI51_I07117: null, haploid, systematic mutation set PMID:32819971
- GVI51_J06523: null, haploid, systematic mutation set PMID:32819971
- GVI51_J08921: null, haploid, systematic mutation set PMID:32819971
- GVI51_K00033: null, haploid, systematic mutation set PMID:32819971
- GVI51_K00363: null, haploid, systematic mutation set PMID:32819971
- GVI51_K07051 (uncharacterized protein): null, haploid, systematic mutation set PMID:32819971
- GVI51_K07227: null, haploid, systematic mutation set PMID:32819971
- GVI51_K07689: null, haploid, systematic mutation set PMID:32819971
- GVI51_L00011 (uncharacterized protein): null, haploid, systematic mutation set PMID:32819971
- GVI51_L00825: null, haploid, systematic mutation set PMID:32819971
- GVI51_L01595: null, haploid, systematic mutation set PMID:32819971
- GVI51_L02783: null, haploid, systematic mutation set PMID:32819971
- GVI51_L04697: null, haploid, systematic mutation set PMID:32819971
- GVI51_L07447: null, haploid, systematic mutation set PMID:32819971
- GVI51_M00693: null, haploid, systematic mutation set PMID:32819971
- GVI51_M03267: null, haploid, systematic mutation set PMID:32819971
- GVI51_M03333: null, haploid, systematic mutation set PMID:32819971
- GVI51_M04455: null, haploid, systematic mutation set PMID:32819971
- GVI51_M04807: null, haploid, systematic mutation set PMID:32819971
- GVI51_M08063: null, haploid, systematic mutation set PMID:32819971
- GVI51_M11979 (uncharacterized protein): null, haploid, systematic mutation set PMID:32819971
- GVI51_M13079 (uncharacterized protein): null, haploid, systematic mutation set PMID:32819971
- GWT1: null, haploid, systematic mutation set PMID:32819971
- HAS1: null, haploid, systematic mutation set PMID:32819971
- HCA4: null, haploid, systematic mutation set PMID:32819971
- HCH1: null, haploid, systematic mutation set PMID:32819971
- HEM13 (coproporphyrinogen oxidase): null, haploid, systematic mutation set PMID:32819971
- HEM15: null, haploid, systematic mutation set PMID:32819971
- HEM3: null, haploid, systematic mutation set PMID:32819971
- HIT1: null, haploid, systematic mutation set PMID:32819971
- HMG1: null, haploid, systematic mutation set PMID:32819971
- HOM6 (homoserine dehydrogenase): null, haploid, systematic mutation set PMID:32819971

Identifier: APO:0000112
Parent terms: is a essentiality
